Set: ZFP82 human tf ARCHS4 coexpression
Species: Homo sapiens
Database: Enrichr library ARCHS4 TFs Coexp
Set type: genes whose expression correlates most with the named gene across public RNA-seq samples
Resource: http://amp.pharm.mssm.edu/archs4

Genes (299):
EFCAB3, ELAVL2, PSPH, XKR4, ZDHHC15, MOB4, HMGB1P39, IFT22, MTND4P30, ARL3, TTC3, CATSPERG, GEMIN2, ZNF585A, ZNF404, IFT38, ZNF8, ZNF677, HINFP, GTF2A2, GTF2IP7, TUBA1A, RBBP4P1, OR7E94P, ZNF674,
PKD1L2, RP11-586D19.1, GPR19, ZBTB25, KIF3A, ZNF253, UBE2N, DPYSL2, SKP1, LINC02210, ZNF714, PJA1, FZD3, ZNF708, TRIM73, KIAA1958, AP006285.2, AMD1P4, TUBB2B, KB-1980E6.2, GTF2H5, AP4S1, VN1R108P, RP11-235E17.2, ZNF716,
YWHAQ, MPLKIP, ATAT1, ZNF850, SPAG16, RP11-15G8.1, GSG1, DZANK1, B3GALT1, CBX5, ZNF793, BEX4, ZNF883, SCAI, ZNF43, GEMIN6, BNIP3P28, MAS1, AP006285.1, AC083899.1, BRD3OS, KLHL7, PAAF1, STMN1, CALM2,
CSTPP1, METTL2A, PAIP2, ACTR6, PCDHA4, MAP3K13, LRRC49, C2orf92, GABARAPL2, SUZ12P1, CATIP, CRX, RCN2, BEX1, ZNF292, UBE2Q2P2, ZNF91, LIN7C, AL365202.1, GTF2IRD2, CTD-2554C21.2, C18orf32, RUFY2, BSCL2, ZKSCAN3,
YWHAQP5, FAM161A, ZNF480, FOXL2NB, AMN1, ZNF382, SRGAP1, SSBP2, SERF1B, FBXL20, FAM229B, DDX25, TMEM35A, TMSB15A, AC110926.4, ZNF506, ZNF268, GLB1L3, NREP, CNOT7, ZNF738, CCNB3P1, FAXC, ADGRD2, ZNF431,
CTC-281F24.3, CTB-134H23.3, SUMO2, PGBD4, EIF4E, LINC00674, EXOSC8, THAP6, CA5A, GPLD1, TMEM192, RIC3, SPC25, TMEM116, CFAP92, ZNF397, ZNF568, PTGR2, NYAP2, LLNLF-187D8.1, CPT1C, MRPL42, PXYLP1, KBTBD6, ANAPC13,
PHAX, SRP9, AC156455.2, ZNHIT3, SNTG1, NF1P9, ZNF283, CA14, IGHVII-20-3, PDCD6IPP2, COA8, BAZ2B, SUMO1, GSTA4, NPAP1, ZBTB8B, BEX3, KIR3DX1, IFT81, SOX11, ZNF26, ZNF426, LRRTM4, SERF1A, MORF4L1,
ZNF577, ZNF320, IZUMO2, C12orf76, LYRM4, NPFFR1, WSB1, CRMP1, GABRG3, TUBAP2, MAPK10, PDE4C, LRP2BP, KRABD5, PCDHB1, ZNF486, TRAPPC2, METTL6, RP11-74M13.4, RNFT2, HYKK, ORC4, CFAP97D1, TCEAL9, ZNF542P,
BEX2, GYG2P1, RP5-1000K24.2, PFN2, ZNF713, JAKMIP2, PTBP2, GDAP1, MARCHF6, SPATA6L, SANBR, HDAC2, CETN3, RP11-307A17.2, RP11-111M22.2, ARL17B, ZNF726, TMEM169, TMEM68, CNR2, LRRC74BNL, CRYBB2P1, FGF13, SRGAP3, CD200,
CHD7, TMEM213, TMEM170A, REEP1, ZNF829, EFCAB11, N4BP2, TPTE2P2, PKIA, ZNF99, NUBPL, HPF1, DAAM1, ZNF766, RP11-386I23.1, PACRGL, RP11-484L7.2, FAM221A, WNT9B, P2RX5-TAX1BP3, BTF3L4, NEK1, DRAXIN, ST8SIA1, FEZ1,
NDUFA5, ZNF566, UGT2A1, ZNF583, ZBTB8A, CXADR, MAP1B, DYNC2LI1, ABC7-42404400C24.1, SLC16A14, LINC02898, HSD11B1L, NANOG, FNBP1L, ZNF626, RAB18, RIMKLB, DISP2, SRP14, NUGGC, ZC2HC1A, RP11-270M14.1, GET1, RP11-229P13.2, HCAR1,
RP11-286N22.8, ZNF814, ANKRD46, CYP27C1, CRIPTO3, UBE2V2, EIF1B, MLLT11, PCDHA10, ZNF891, ZNF665, PAFAH1B3, HSDL1, SRSF12, AL354828.2, C2orf81, CCDC90B, PMS1, MGAT4C, ZNF286B, SCOC, RP11-2I17.1, TVP23C, VBP1
